Organism: Canis lupus familiaris
Source: Gene Ontology annotations
Aspect: molecular function
Evidence codes: IBA biological aspect of ancestor; IEA electronic annotation

Genes annotated directly (2):
- DHX9: enables, IBA; IEA
- MCM2 (minichromosome maintenance complex component 2): contributes to, IBA | enables, IEA

Genes annotated directly: enables, IEA; IBA (8):
WRN, RECQL, BLM, RECQL4, RECQL5, ASCC3, FANCM, FBH1

Genes annotated directly: enables, IEA (9):
- ERCC3
- HELQ
- HFM1
- MCM5 (minichromosome maintenance complex component 5)
- MCM8 (minichromosome maintenance 8 homologous recombination repair factor)
- MCM9 (minichromosome maintenance 9 homologous recombination repair factor)
- NAV2 (neuron navigator 2)
- XRCC5 (X-ray repair cross complementing 5)
- XRCC6 (X-ray repair cross complementing 6)

Further genes annotated to more specific terms (1):
- MCM6 (minichromosome maintenance complex component 6)

GO term: 3'-5' DNA helicase activity
Unwinding a DNA helix in the direction 5' to 3', driven by ATP hydrolysis.
Identifier: GO:0043138
Synonyms: 3' to 5' DNA helicase activity; ATP-dependent 3' to 5' DNA helicase activity; ATP-dependent 3'-5' DNA helicase activity
Parent terms: is a DNA helicase activity
Child terms with annotated genes: single-stranded 3'-5' DNA helicase activity (2)
